Compound: liothyronine
Species: Homo sapiens
Database: DSigDB
Evidence: PubChem bioassay activity

Targets (15):
- AHR (aryl hydrocarbon receptor): AhR Potency (uM) 3.34915 uM; Potency 5.308 uM; AhR Potency (uM) 10.4678 uM
- ESR1 (estrogen receptor 1): Potency 9.5112 uM; Ratio Potency (uM) 9.5112 uM; ER Potency (uM) 22.3838 uM; Ratio Potency (uM) 23.9145 uM
- ESRRG (estrogen related receptor gamma)
- HNF4A (hepatocyte nuclear factor 4 alpha)
- NPY1R (neuropeptide Y receptor Y1)
- NR3C1 (nuclear receptor subfamily 3 group C member 1)
- NR4A2 (nuclear receptor subfamily 4 group A member 2)
- NR5A1 (nuclear receptor subfamily 5 group A member 1)
- NR5A2 (nuclear receptor subfamily 5 group A member 2)
- PPARG (peroxisome proliferator activated receptor gamma)
- RARA (retinoic acid receptor alpha)
- RARB (retinoic acid receptor beta)
- RORA (RAR related orphan receptor A)
- RORC (RAR related orphan receptor C)
- THRB (thyroid hormone receptor beta)
